Highly expressed in Retinal pigment epithelial cell fetal
Homo sapiens, miEAA, Cellular miRNAome Highly expressed mature

microRNAs (8):
hsa-miR-125b-5p, hsa-miR-143-3p, hsa-miR-148a-3p, hsa-miR-204-5p, hsa-miR-21-5p, hsa-miR-26a-5p, hsa-miR-27a-3p, hsa-miR-335-5p
